Organism: Homo sapiens
Source: DSigDB
Evidence: text mining of abstracts

Genes named with it (3):
- GCH1 (GTP cyclohydrolase 1): PMID 23430469, 24680743, 20964710, 22201039, 22483311
- CYP2C8 (cytochrome P450 family 2 subfamily C member 8): PMID 22334051, 20888808, 20888808, 20888808, 20964710, 20964710
- NFKB2 (nuclear factor kappa B subunit 2): PMID 24764117, 23744253, 20455021, 22201039, 22201039

Compound: MANEB
